# RNF6

Organism: Homo sapiens
Source: Harmonizome dataset Pathway Commons Protein-Protein Interactions
Set type: interacting protein
Association: protein-protein associations from low-throughput or high-throughput protein-protein interaction data
Measurement: association by data aggregation

ring finger protein (C3H2C3 type) 6. The protein encoded by this gene contains a RING-H2 finger motif. Deletions and mutations in this gene were detected in esophageal squamous cell carcinoma (ESCC), suggesting that this protein may be a potential tumor suppressor. Studies of the mouse counterpart suggested a role of this protein in the transcription regulation that controls germinal differentiation. Multiple alternatively spliced transcript variants encoding the same protein are observed. [provided by RefSeq, Jul 2008] (NCBI Entrez Gene Database, 6049)

Genes (6):
AR, KLK3, LDB1, RNF14, UBC, UBE2H

Link: http://www.ncbi.nlm.nih.gov/gene/6049
